# ibix

Organism: Homo sapiens
Source: Harmonizome dataset GeneRIF Biological Term Annotations
Set type: biological term
Association: gene-biological term associations from literature-supported statements describing functions of genes
Measurement: association by literature curation

Genes (8):
FERMT3, GP1BA, GP1BB, GP9, ITGA2B, ITGB3, VWF, YWHAZ
